# salivary gland cancer

Organism: Drosophila melanogaster
Source: Alliance of Genome Resources disease annotations
Evidence codes: IEA electronic annotation

An oral cavity cancer that is located in the salivary gland.

Associated genes (1):
- mute (muscle wasted): implicated via orthology, IEA based on Gon4l (Mmu)

Further genes annotated to more specific terms (2):
- Pvr (PDGF- and VEGF-receptor related)
- Uch (Ubiquitin carboxy-terminal hydrolase)

Identifier: DOID:8850
Synonyms: cancer of salivary gland; malignant neoplasm of salivary gland; malignant tumor of the salivary gland
Parent terms: is a oral cavity cancer; is a Salivary Gland Neoplasms
Child terms with annotated genes: salivary gland carcinoma (2)
